Gene set: cytidine deaminase activity
Species: Homo sapiens
Database: Harmonizome dataset GO Molecular Function Annotations 2015
Description: Catalysis of the reaction: cytidine + H2O = uridine + NH3. (Gene Ontology, GO_0004126)
Link: http://amigo.geneontology.org/amigo/term/GO:0004126
Set type: molecular function

Genes (7):
AICDA APOBEC1 APOBEC2 APOBEC3F APOBEC3G APOBEC3H CDA
